abnormal kidney calyx morphology
Mus musculus, Mouse Genome Informatics, Mammalian Phenotype annotations of single-gene genotypes

any structural anomaly of any of the branches of the renal pelvis that surround each renal papilla and collect urine

Identifier: MP:0004195
Synonyms: abnormal calyx morphology; abnormal kidney calix morphology; abnormal renal calyx morphology
Parent terms: is a abnormal kidney pelvis morphology
Child terms with annotated genes: dilated kidney calyx (6)

Genes whose perturbation gives this phenotype (3):
- Lepr (leptin receptor): Lepr<db>/Lepr<db> PMID:5009970
- Pax2 (paired box 2): Pax2<tm1Pgr>/Pax2<+> PMID:8575306
- Aga (aspartylglucosaminidase): Aga<tm1Vk>/Aga<tm1Vk> PMID:9777961

Further genes annotated to more specific terms (6):
Ace, Adamts1, Aqp2, Bmp4, Fgf10, Scarb2
